Gene set: TG(16:0/22:6(4Z,7Z,10Z,13Z,16Z,19Z)/22:5(7Z,10Z,13Z,16Z,19Z))
Species: Homo sapiens
Database: Harmonizome dataset HMDB Metabolites of Enzymes
Link: http://www.hmdb.ca/metabolites/HMDB44638
Set type: metabolite
Association: protein-metabolite associations by manual literature curation
Measurement: association by literature curation

Genes (34):
LIPF, LIPG, DGAT1, CEL, DGAT2, CES1, PNLIPRP1, P4HB, APOC3, CPT1B, PNPLA3, MGLL, CD36, APOA5, APOA4, PLB1, CPT1A, MTTP, APOB, LPL, PNLIPRP2, LIPA, MOGAT3, APOA1, APOE,
PNLIP, CETP, MOGAT2, PNPLA4, SLC27A1, LIPE, MOGAT1, LIPC, CPT2
